Transcription factor: Purb (purine rich element binding protein B)
Species: Mus musculus
Database: DoRothEA, low-confidence levels D and E
Confidence scale: A (highest, curated) to E (lowest, predicted from motifs or co-expression)

Confidence E, positive mode of regulation (442):
Nemf, Mapkapk5, Pcgf5, Eif5b, Nkapd1, Med13, Pawr, Zfp507, Csnk1g1, Gsk3b, Ppp1r15b, Rabep1, Rps6kb1, Cdk17, Spopl, Hycc1, Mapk1ip1l, Zfp128, Ubxn4, Trim44, Usp42, Ago3, Zfp281, Pm20d2, Bag5,
Ccar1, Oxsr1, Phf20l1, Kbtbd2, Xpr1, Zfy2, Usp45, Sbno1, Trp53bp1, Ubxn2b, Rnf111, Avl9, Rlig1, Tubgcp4, Ice2, Bloc1s6, Edem3, Ssh1, Fam133b, Uri1, Ncbp1, Prpf38a, Tasor, Zfp12, Suds3,
Rufy2, Tial1, Krr1, Nom1, Med21, Ice1, Dnaja2, Zbtb26, Atg12, Mex3c, Lemd3, Arhgap5, Cul1, Exoc5, Fyttd1, Nmt1, Med28, Zfp24, Tbc1d23, Rif1, Bicd2, Arb2a, Atrx, Zfp280c, Smndc1,
Nol8, Zfp398, Cyb5r3, Dennd4a, Smg7, Pank3, Osbpl8, Phf10, Dcaf10, Zfp143, Cnot7, Txlng, Ash1l, Pknox1, Msantd4, Ubp1, Clock, Msl2, Aff4, Dicer1, Dyrk1a, 3110001I22Rik, Naa25, Zfc3h1, Cdk12,
Atp11c, Fubp3, Ppp4r3b, Dcp2, Sde2, Xpo4, Fam13b, Zfp800, Ythdc1, Ap4e1, Zfp655, Tbpl1, Ark2n, Nup58, Papola, Rbsn, Vezf1, Ranbp6, Vma21, Irgq, Naa50, Qser1, Usp7, Smad4, Smg1,
Eif4enif1, Cnot6, Upf2, Slc72a1, Kif5b, Top1, Ptar1, Hspa13, Arxes2, Gcnt4, Fgfr1op2, Rc3h2, Itsn2, Crk, Thoc2, Cops2, Zcchc2, 2410004B18Rik, Rlim, Map3k7, Zdhhc17, Trmt13, Zbtb41, Rprd1a, Tex10,
Nus1, Klhl20, Ddx50, Nsd3, Smc5, Dlg1, Eloa, Kansl1l, Sec63, G3bp1, Rnf169, Ncbp2, Phip, Scaf11, Wapl, Tmem170, Mapk1ip1, Napg, Rapgef6, Kctd20, Pphln1, Abi2, Ythdf1, Syncrip, Cdk13,
Nup54, Fem1b, Aebp2, Setd2, Chd1, Nudt5, Ubxn7, AI597479, Mier3, Topors, Set, Kif1b, Maml1, Terf2, Rnf138, Srsf10, Ankrd50, Ikzf5, Arih1, Ube3a, Bmi1, Socs5, Gapvd1, B230219D22Rik, Fbxo28,
Ubr5, D16Ertd472e, Zbtb11, Zfp286, Ccnt1, Itch, Rbbp6, Senp5, Mga, Rtf1, Prrc2c, Pafah1b2, Pcm1, Wac, Fbxo30, Sike1, Tmem183a, Ddx19a, Vps37a, Ube2k, Rc3h1, Klhl15, Ccp110, Otud4, Zc3h7a,
Kpna6, Zfp292, Mosmo, Arl14ep, Zfp207, Ubr1, Tardbp, Ammecr1l, Tdg, Zc3h12c, Ddx6, Dnal1, Lrch3, Prkra, Ap1g1, Gpatch2l, Kpna4, Pum2, Bbx, Yy1, Smim13, Ube2d3, Mib1, Pafah1b1, Dcaf17,
Bdp1, Ids, Prpf4b, Mapk3, Esco1, Ipo7, Foxj3, Prdm2, Gmeb1, Desi2, Braf, Trim52, Zfr, Pogk, Api5, Map4k5, Zfp397, Mtmr9, Hnrnpa3, Zfp91, Cwc22, Lin7c, Ranbp2, Ankrd17, Fbxo11,
Paxip1, Tsc22d2, Hook3, Fam241a, Zbtb43, Usp8, Pcnx4, Rbm27, Strn, Taf7, Smchd1, Dcp1a, Zbtb2, Stat5b, Plekha3, Kpna1, Wdr26, Otulin, Kras, Mcph1, Dnm1l, Slk, Nap1l1, Zfp654, Mecp2,
Bclaf1, Nipbl, Taf3, Emsy, Taok1, Ttbk2, Rab11fip2, Haus6, Ddx19b, Scaf4, Marchf7, Ubqln2, Exosc3, Hipk1, Rab22a, Cpsf6, Dnajc27, Zbtb35, Celf1, Fnta, Gan, Ago2, Ptprf, Ube2w, Zzz3,
Mkrn2, Suz12, Stau1, Gdap2, Lsm11, Otud3, Ppp4r3a, Dnajb14, Yod1, Btbd7, Zbtb5, Tlk2, Sacs, Pcid2, Klhl36, Ctdspl2, Pura, Nipa1, Ralgapb, Ro60, Ube4a, Senp2, Ppp6r3, Vkorc1l1, Smarcc1,
Ado, Srsf1, Aftph, Ep400, Mettl16, Sart3, Man1a2, Pitpnb, Exoc8, Usp47, Zbtb34, Trnt1, Lbr, Hnrnpd, Pcf11, Ncoa3, Cul5, Ino80d, Brd10, Elk4, Cbfb, Mtf1, Vcpip1, Socs7, Zfy1,
Zfp260, Gatc, Hspa14, Pbrm1, Arxes1, Zfp560, Cep63, Scyl2, Zfp791, Hapstr1, Cggbp1, Naa30, Lats1, Pak2, Traf6, Slc30a7, Mtrf1l, Snip1, Cbl, Rnf138rt1, Dnajc21, Otud6b, Usp38, Mier1, Arih2,
Zfp146, Capn7, Dnajb6, Usp12, Hnrnph3, Npat, Nufip2, Mak16, Tasor2, Arfgef1, BC031181, Rest, Blvrb, Cep104, Larp4, Ppig, Herc4, Fam199x, Med17, Ankrd12, Csnk2a2, Fubp1, Socs4, Smad2, Plekha1,
Zfp518b, Rprd1b, Prpf40a, Uhmk1, Ryk, Setx, Zfp354a, Creb1, Tgfbr1, Camsap2, Zc3h11a, Zfp317, Mob1a, Pds5a, Kpna3, Mettl14, Smad5
